Set: GPI anchor metabolic process (GO:0006505)
Species: Caenorhabditis elegans
Database: WormEnrichr library GO Biological Process 2018
Set type: genes annotated to a Gene Ontology biological process

Genes (21):
pigg-1, T23B12.5, ZK185.4, dpm-1, pigb-1, F49E12.12, pgap-1, Y38F1A.8, pigw-1, F36H9.5, pigv-1, pign-1, bus-24, mppe-1, dpm-3, pigo-1, ZK792.7, C14B9.3, piga-1, pgap-3, pgap-2
